# RPL3

Organism: Homo sapiens
Source: miEAA, miRTarBase mature

microRNAs (17):
- hsa-let-7c-5p
- hsa-miR-1229-3p
- hsa-miR-125b-5p
- hsa-miR-1260b
- hsa-miR-1296-5p
- hsa-miR-1301-3p
- hsa-miR-16-5p
- hsa-miR-1914-5p
- hsa-miR-204-5p
- hsa-miR-218-5p
- hsa-miR-423-3p
- hsa-miR-493-3p
- hsa-miR-615-3p
- hsa-miR-671-5p
- hsa-miR-744-5p
- hsa-miR-92a-3p
- hsa-miR-92b-3p
